regulation of synaptic transmission, GABAergic
Sus scrofa, Gene Ontology annotations

Any process that modulates the frequency, rate or extent of GABAergic synaptic transmission, the process of communication from a neuron to another neuron across a synapse using the neurotransmitter gamma-aminobutyric acid (GABA).

Identifier: GO:0032228
Parent terms: is a modulation of chemical synaptic transmission
Regulates: regulates synaptic transmission, GABAergic
Child terms with annotated genes: positive regulation of synaptic transmission, GABAergic (5)
Aspect: biological process
Evidence codes: IBA biological aspect of ancestor; IEA electronic annotation

Genes annotated directly (2):
- PLCL1 (phospholipase C like 1 (inactive)): involved in, IBA
- PLCL2 (phospholipase C like 2): involved in, IEA; IBA

Genes annotated directly: involved in, IEA (6):
BAIAP3, CLN3, CNTNAP4, NPAS4, SLC38A1, USP46

Further genes annotated to more specific terms (5):
CRHR1 KIF5B NALCN NPS ZDHHC3
